TFIIH Modulator19
Homo sapiens, Probes & Drugs

Targets (4):
- BOTA: covalent
- HSD17B3 (hydroxysteroid 17-beta dehydrogenase 3): biochemical pActivity 5.24
- MAOA (monoamine oxidase A): covalent; biochemical pActivity 5.3
- MAOB (monoamine oxidase B): biochemical pActivity 5.1
